Organism: Xenopus laevis
Source: Gene Ontology annotations
Aspect: molecular function
Evidence codes: IEA electronic annotation

Genes annotated directly (1):
- alg1.L: enables, IEA

GO term: chitobiosyldiphosphodolichol beta-mannosyltransferase activity
Catalysis of the reaction: an N,N'-diacetylchitobiosyl-diphospho-di-trans,poly-cis-dolichol + GDP-alpha-D-mannose = a beta-D-Man-(1->4)-beta-D-GlcNAc-(1->4)-alpha-D-GlcNAc-diphospho-di-trans,poly-cis-dolichol + GDP + H+.
Identifier: GO:0004578
Parent terms: is a beta-1,4-mannosyltransferase activity; is a GlcNAc(2)-PP-Dol mannosyltransferase activity
